microRNA set: ZBTB47
Species: Homo sapiens
Database: miEAA, NPInter mature

microRNAs (67):
- hsa-miR-106a-3p
- hsa-miR-106b-3p
- hsa-miR-1276
- hsa-miR-1289
- hsa-miR-1323
- hsa-miR-142-3p
- hsa-miR-150-3p
- hsa-miR-17-3p
- hsa-miR-18a-3p
- hsa-miR-18b-3p
- hsa-miR-193b-3p
- hsa-miR-19a-3p
- hsa-miR-19b-1-5p
- hsa-miR-200a-3p
- hsa-miR-20a-3p
- hsa-miR-20b-3p
- hsa-miR-27b-3p
- hsa-miR-28-3p
- hsa-miR-302a-3p
- hsa-miR-302b-3p
- hsa-miR-302c-3p
- hsa-miR-302d-3p
- hsa-miR-302e
- hsa-miR-30a-3p
- hsa-miR-30d-3p
- hsa-miR-30e-3p
- hsa-miR-372-3p
- hsa-miR-373-3p
- hsa-miR-4330
- hsa-miR-4735-3p
- hsa-miR-487b-3p
- hsa-miR-495-3p
- hsa-miR-512-3p
- hsa-miR-518a-3p
- hsa-miR-519d-3p
- hsa-miR-520a-3p
- hsa-miR-520b-3p
- hsa-miR-520c-3p
- hsa-miR-520d-3p
- hsa-miR-520e-3p
- hsa-miR-520f-3p
- hsa-miR-526b-3p
- hsa-miR-527
- hsa-miR-548a-3p
- hsa-miR-548a-5p
- hsa-miR-548b-3p
- hsa-miR-548c-3p
- hsa-miR-548d-3p
- hsa-miR-548e-3p
- hsa-miR-548f-3p
- hsa-miR-548g-3p
- hsa-miR-548h-5p
- hsa-miR-548i
- hsa-miR-548j-5p
- hsa-miR-548n
- hsa-miR-548o-3p
- hsa-miR-548w
- hsa-miR-559
- hsa-miR-5590-3p
- hsa-miR-568
- hsa-miR-5688
- hsa-miR-600
- hsa-miR-629-3p
- hsa-miR-644a
- hsa-miR-767-3p
- hsa-miR-92a-2-5p
- hsa-miR-93-3p
